GO term: lateral plasma membrane
Species: Gallus gallus
Database: Gene Ontology annotations
Description: The portion of the plasma membrane at the lateral side of the cell. In epithelial cells, lateral plasma membranes are on the sides of cells which lie at the interface of adjacent cells.
Identifier: GO:0016328
Parent terms: is a cellular anatomical structure; part of plasma membrane
Aspect: cellular component
Evidence codes: EXP inferred from experiment; IBA biological aspect of ancestor; IDA direct assay; IEA electronic annotation; ISS sequence or structural similarity

Genes annotated directly (8):
- SLC30A5 (solute carrier family 30 member 5): located in, IEA; ISS
- MTCL1 (microtubule crosslinking factor 1): is active in, IBA
- MYO1A (myosin IA): located in, IDA PMID:15596489; IEA
- ANXA1 (annexin A1): located in, IEA; ISS
- ACTN1 (actinin, alpha 1): located in, IDA (part of small intestine) PMID:6799520
- EPCAM (epithelial cell adhesion molecule): is active in, IBA | located in, IEA; ISS
- BVES (blood vessel epicardial substance): located in, EXP PMID:15277466; IEA; ISS
- TBCD (tubulin folding cofactor D): is active in, IBA | located in, IEA; ISS

Genes annotated directly: located in, IEA (32):
GNA12, ERBB3, CDH1, SLC16A3, FGF13, A0A8V0ZSH6, SLC12A2, KCNB1, C1QTNF5, MPP7, NSG1, AXIN1, DVL1, CTNNB1, PPL, SLC26A7, MYO1C, ANK3, ATP1A1, ATP1B1, VANGL2, APC, SLC6A9, CLDN12, SPTAN1,
PTPRO, MPP4, FZD3, SLC26A5, DLG1, IQGAP3, ABCC1
